Gene list: Cyp2C19 Polymorphism
Species: Homo sapiens
Database: Harmonizome dataset DisGeNET Gene-Disease Associations
Link: https://www.disgenet.org/browser/0/1/0/C3203672
Set type: disease
Association: gene-disease associations curated from genetic association studies
Measurement: genetic association by data aggregation from genome-wide association and other genetic association studies

Genes (10):
ABCB1 CYP2B6 CYP2C19 CYP2D6 GAST HSD17B1 KLK3 P2RY12 TBC1D9 TNF
